GO0031424 keratinization
Mus musculus, miEAA, miRWalk GO mature

microRNAs (7):
- mmu-miR-340-5p
- mmu-miR-1a-3p
- mmu-miR-133a-3p
- mmu-miR-31-5p
- mmu-miR-297a-5p
- mmu-miR-301b-3p
- mmu-miR-124-3p
